# abnormal cerebellum external granule cell layer morphology

Organism: Mus musculus (genes given as human orthologs)
Source: Harmonizome dataset MPO Gene-Phenotype Associations
Set type: phenotype
Association: gene-phenotype associations from phenotyping studies of knockout mice
Measurement: association by various assays depending on phenotype

any structural anomaly of the transient layer of the cerebellar cortex present during development which is composed of the dividing and migrating granule cells (Mammalian Phenotype Ontology, MP_0000872)

Genes (44):
- ACP2 (acid phosphatase 2, lysosomal)
- ASS1 (argininosuccinate synthase 1)
- ASTN1 (astrotactin 1)
- ATOH1 (atonal bHLH transcription factor 1)
- BDNF (brain derived neurotrophic factor)
- CACNA1A (calcium voltage-gated channel subunit alpha1 A)
- CADPS2 (calcium dependent secretion activator 2)
- CASP3 (caspase 3)
- CCND2 (cyclin D2)
- CEND1 (cell cycle exit and neuronal differentiation 1)
- CXCL12 (C-X-C motif chemokine ligand 12)
- CXCR4 (C-X-C motif chemokine receptor 4)
- DNER (delta/notch like EGF repeat containing)
- EGFR (epidermal growth factor receptor)
- EN2 (engrailed homeobox 2)
- FOXP2 (forkhead box P2)
- GAS1 (growth arrest specific 1)
- GLI2 (GLI family zinc finger 2)
- GPR37L1 (G protein-coupled receptor 37 like 1)
- GRID2 (glutamate ionotropic receptor delta type subunit 2)
- INPP4A (inositol polyphosphate-4-phosphatase type I A)
- KCNJ6 (potassium inwardly rectifying channel subfamily J member 6)
- LGI1 (leucine rich glioma inactivated 1)
- LMNB2 (lamin B2)
- MID1 (midline 1)
- MYH10 (myosin heavy chain 10)
- NEUROD4 (neuronal differentiation 4)
- NEUROG2 (neurogenin 2)
- NR1D1 (nuclear receptor subfamily 1 group D member 1)
- PAX6 (paired box 6)
- PEX2 (peroxisomal biogenesis factor 2)
- PLCB4 (phospholipase C beta 4)
- PLXNB2 (plexin B2)
- PURA (purine rich element binding protein A)
- RELN (reelin)
- RORA (RAR related orphan receptor A)
- RPL27A (ribosomal protein L27a)
- SCN8A (sodium voltage-gated channel alpha subunit 8)
- SERPINE2 (serpin family E member 2)
- SHH (sonic hedgehog signaling molecule)
- TBATA (thymus, brain and testes associated)
- THRA (thyroid hormone receptor alpha)
- TMEM176B (transmembrane protein 176B)
- UNC5C (unc-5 netrin receptor C)

Link: http://www.informatics.jax.org/searches/Phat.cgi?id=MP:0000872
